Disease: retinitis pigmentosa 97
Species: Danio rerio
Database: Alliance of Genome Resources disease annotations
Description: A retinitis pigmentosa characterized by onset of night blindness and visual field defects in the first decade of life, with later onset of reduced visual acuity that has material basis in heterozygous mutation in the VWA8 gene on chromosome 13q14.
Identifier: DOID:0061110
Synonyms: RP97
Parent terms: is a autosomal dominant disease; is a retinitis pigmentosa
Evidence codes: IEA electronic annotation

Associated genes (1):
- vwa8 (von Willebrand factor A domain containing 8): implicated via orthology, IEA based on VWA8 (Hsa)
